Gene list: Megakaryocyte-Erythroid Progenitor cell - Bone Marrow
Species: Homo sapiens
Database: Enrichr library HuBMAP ASCTplusB augmented 2022
Set type: marker genes of a cell type
Resource: https://hubmapconsortium.github.io/ccf-asct-reporter/

Genes (106):
ACSM1 ADGRG3 AIF1 ANK1 AOAH ARHGDIB ARL15 ATP8B4 BCL11A CD244 CD300LF CD34 CD52 CD69 CD74 CLC CLEC12A CPA3 CPXM1 CRACD CRHBP CSF2RB CSF3R CST7 CTNNBL1
CTSW DMTN DYTN EMID1 EPX FAM30B FAM30C FLT3 GATA1 GATA2 GBGT1 GFI1B GMFG GMPR GNA15 GP1BA GRAP2 GUCY1A1 HAL HDC HLA-DRA HOPX IGLL1 IL1B ITGA2B
KCNK5 KLF1 LDB1 LGALS12 MBOAT1 MED12L MLC1 MMRN1 MPL MS4A3 NFE2 NMNAT3 NT5M OR2W3 OSM P2RY1 PIK3R6 PLPPR3 PRG2 PRKCQ PROM1 PRSS57 PRTN3 RAB44 RGS18
RIPOR3 RP11-872D17.8 SELL SLC18A2 SLC27A2 SMIM24 SPINK2 SPN SPNS2 SPNS3 SPTA1 ST8SIA6 STAB1 STAC3 STAT5A SVOPL TAL1 TESC TESPA1 TFR2 TMIGD2 TRBC2 TREML2 TRIM71 TRPC2
TUBB1 UBASH3A USP43 ZBTB16 ZBTB39 ZNF792
